MT1E (Homo sapiens): relations recorded in curated interaction databases

MT1E interacts with CCDC57 (IntAct/BioGRID) [PMID 32296183]; CDK2 (BioGRID) [PMID 25852190]; MAPT (IntAct) [PMID 35063084]; MT1M (BioGRID) [PMID 33961781]; RNF181 (BioGRID) [PMID 26398855]; TRIM37 (BioGRID) [PMID 32908313].